Organism: Rattus norvegicus
Source: Rat Genome Database disease ontology annotations
Further genes annotated only to more specific terms: 409
Evidence codes: IDA direct assay; IEP expression pattern; IMP mutant phenotype; ISO sequence orthology

Genes annotated directly (158):
- Vcam1: ISO PMID:18974656
- Slc25a37: ISO from CTD PMID:22253756
- Slc12a2: ISO from ClinVar PMID:25741868
- Dnase1l3: ISO from ClinVar PMID:25741868
- Stat3 (signal transducer and activator of transcription 3): ISO from ClinVar PMID:24797340
- Pik3ca: ISO from ClinVar PMID:22209294
- Hamp: IEP PMID:21411831; ISO from CTD PMID:16434484; ISO PMID:22689680; 1 more | treatment, IDA PMID:24895335; IMP PMID:21730356; ISO PMID:25052873
- Snw1: ISO from ClinVar PMID:25741868
- Hadhb (hydroxyacyl-CoA dehydrogenase trifunctional multienzyme complex subunit beta): ISO from ClinVar PMID:25741868
- Smarcal1: ISO from ClinVar PMID:25741868
- Umod: ISO from ClinVar PMID:25741868
- Pole: ISO from ClinVar PMID:26467025
- Slc4a1 (solute carrier family 4 member 1 (Diego blood group)): ISO from ClinVar PMID:25741868
- Fos: ISO from ClinVar PMID:25741868
- Nf1: ISO from ClinVar PMID:11292340
- Tyms: ISO from CTD PMID:19648163
- Pon1: severity, ISO PMID:18423402 | treatment, ISO PMID:17324148
- Ccl2: treatment, ISO PMID:24963216
- Kras: ISO from CTD PMID:27725143
- Smpd1: ISO from ClinVar PMID:12369017
- Ndufaf5: ISO from ClinVar PMID:25741868
- Gpi: ISO from ClinVar PMID:25741868
- Slc40a1: ISO from CTD PMID:16434484
- Prl: ISO from CTD PMID:10340396
- Alad: IDA PMID:21854703
- Clec11a (C-type lectin domain containing 11A): ISO from CTD PMID:19884328
- Pla2g6 (phospholipase A2 group VI): ISO from ClinVar PMID:18799783
- Lrp2: ISO from ClinVar PMID:24406863
- Itpa: ISO PMID:22571903 | treatment, ISO PMID:26154744
- Cdc42: ISO from ClinVar PMID:25741868
- Epo: ISO from CTD PMID:10506726; ISO PMID:15855576; ISO PMID:16681558
- Bmp6: IEP PMID:21859731
- Slc17a5: ISO from ClinVar PMID:24767253
- Hk1: ISO PMID:19651813; ISO from ClinVar PMID:25741868
- Zcchc8: ISO from ClinVar PMID:25741868
- Apc<Pirc>: IMP PMID:17360473
- Mmadhc: ISO from ClinVar PMID:25741868
- Shox1: ISO from ClinVar PMID:21681106
- Il6: ISO PMID:19265263; ISO PMID:24357729
- Aire: ISO from ClinVar PMID:25741868
- Gstt1: ISO PMID:19096080
- Myd88: ameliorates, ISO PMID:17615359
- Nsd2: ISO from ClinVar PMID:23823660
- G6pd: ISO PMID:24934404; ISO PMID:25940869 | treatment, ISO PMID:25261071
- Sbds: ISO from ClinVar PMID:12496757
- Nhej1: ISO from ClinVar PMID:25741868
- Ptpn11: ISO from ClinVar PMID:25741868
- Polg: ISO from ClinVar PMID:12210792
- Pogz: ISO from ClinVar PMID:25741868
- Fbn1: ISO from ClinVar PMID:21594993
- Hmgcl (3-hydroxy-3-methylglutaryl-CoA lyase): ISO from ClinVar PMID:12746442
- Ankrd11 (ankyrin repeat domain 11): ISO from ClinVar PMID:25741868
- Col5a2: ISO from ClinVar PMID:25741868
- Hp (haptoglobin): ISO from CTD PMID:16637741
- Il1b (interleukin 1 beta): ISO PMID:3264697
- Bltp1: ISO from ClinVar PMID:25741868
- Ikbkb: ISO from ClinVar PMID:25741868
- Nipbl (NIPBL, cohesin loading factor): ISO from ClinVar PMID:25125236
- Gsr: ISO from ClinVar PMID:17185460; ISO from CTD PMID:5984971
- Aspg: ISO from CTD PMID:2187653
- Sod2: ISO from CTD PMID:20800516; ISO PMID:8790408
- Dock8: ISO from ClinVar PMID:25741868
- Ank1: ISO from ClinVar PMID:25741868 | severity, ISO PMID:11372755
- Ercc4 (ERCC excision repair 4, endonuclease catalytic subunit): ISO from ClinVar PMID:20221251
- Tsc2 (TSC complex subunit 2): ISO from ClinVar PMID:25741868
- Nod2: ISO from ClinVar PMID:11385576
- Slc46a1 (solute carrier family 46 member 1): ISO from CTD PMID:21346251
- Npc1: ISO from ClinVar PMID:11754101
- Hbb-b1: IEP PMID:21296123; ISO from ClinVar PMID:11830454
- Col5a1: ISO from ClinVar PMID:25741868
- Pus7: ISO from ClinVar PMID:25741868
- Dkc1: ISO from ClinVar; ISO PMID:12522253
- Ttr: ISO from ClinVar PMID:10211412
- Atg7: ISO from CTD PMID:26568842
- Slc5a6: ISO from ClinVar PMID:25741868
- Spta1: ISO from ClinVar PMID:25741868
- Csf2: ISO from CTD PMID:11732872
- Pklr: ISO from ClinVar PMID:11960989
- Ptch1: ISO from ClinVar PMID:16301862
- Fas (Fas cell surface death receptor): ISO from ClinVar PMID:25741868
- Nras: ISO from ClinVar PMID:32581362
- Atg5: ISO from CTD PMID:26568842
- Ikbkg: ISO from ClinVar PMID:25741868
- Tcirg1: ISO from ClinVar PMID:10888887
- Gata1 (GATA binding protein 1): ISO from ClinVar PMID:32581362
- Il3: ISO from CTD PMID:12090760
- Ache: ISO from CTD PMID:31170385
- Apc: IMP PMID:17360473
- Ephx1: treatment, ISO PMID:24533712
- Il10: severity, ISO PMID:9635949
- Cltc: ISO from ClinVar PMID:25741868
- Col7a1: ISO from ClinVar PMID:16971478
- Setd5: ISO from ClinVar PMID:25741868
- Igf2: ISO from CTD PMID:12090760
- G6pc1: ISO from ClinVar PMID:11596659
- Nup98: ISO from CTD PMID:27725143
- Klhl40: ISO from ClinVar PMID:23746549
- Ireb2: IEP PMID:27602087 | treatment, IDA PMID:26584806
- Sptb: ISO from ClinVar PMID:25741868
- Shh: ISO from ClinVar PMID:25741868
- Lrba: ISO from ClinVar PMID:25741868
- Il2: ISO from CTD PMID:7678812
- Cdk13: ISO from ClinVar PMID:25741868
- Ldlr: ISO from ClinVar PMID:10668928
- Coq2: ISO from ClinVar PMID:25741868
- Parp1: ISO from CTD PMID:20561897
- Ace: ISO PMID:18156303; ISO PMID:23141116
- Gdf15: treatment, ISO PMID:25052873
- Pkd1: ISO from ClinVar PMID:17582161
- Pias3: ISO from ClinVar PMID:25741868
- Jak2: ISO PMID:9590174
- Alas2 (5'-aminolevulinate synthase 2): IEP PMID:21296123; ISO from ClinVar
- Slc11a2: ISO PMID:17510944
- Tnf: ISO PMID:14613268; ISO from CTD PMID:16566752; ISO PMID:2324681
- Galt: ISO from ClinVar PMID:10070616
- Atp7a: ISO from CTD PMID:23776592
- Epor: ISO PMID:9808048 | susceptibility, ISO PMID:23080113
- Tpm1: ISO from ClinVar PMID:24503780
- Fra10ac1: ISO from ClinVar PMID:25741868
- Notch2: ISO from ClinVar PMID:25741868
- Tf: IEP PMID:23270806 | treatment, ISO PMID:23680589
- Ca5a: ISO from ClinVar PMID:25741868
- Tgfb1: ISO from ClinVar PMID:10973241
- Ren: ISO from CTD PMID:3524928
- Mid1: ISO from ClinVar PMID:25741868
- Neurog3: ISO from ClinVar PMID:25741868
- Tnfrsf10b: ISO from CTD PMID:19652058
- Yars1: ISO from ClinVar PMID:25741868
- Gys2: ISO from ClinVar PMID:16199547
- Thoc5: ISO PMID:20051105
- Gtpbp3: ISO from ClinVar PMID:25741868
- Apoa4: ISO PMID:22146476
- Slc37a4: ISO from ClinVar PMID:25741868
- Spop: ISO from ClinVar PMID:25741868
- Agt: ISO from CTD PMID:3524928
- Col11a1 (collagen type XI alpha 1 chain): ISO from ClinVar PMID:25741868
- Cdk6: ISO from CTD PMID:28255017
- Gnptab: ISO from ClinVar PMID:25741868
- Rps26: ISO from ClinVar PMID:32581362
- Gpx1: ISO PMID:8939405 | treatment, IDA PMID:21422078
- Gata2: ISO PMID:22996665
- Ercc1: treatment, ISO PMID:25881102
- Mthfr (methylenetetrahydrofolate reductase): ISO from CTD PMID:19391036 | susceptibility, ISO PMID:25007187
- Dmd: ISO from ClinVar PMID:28492532
- Tnfrsf1a: ISO PMID:14613268
- Hoxd13: ISO from CTD PMID:27725143
- Tbc1d24: ISO from ClinVar PMID:24033266
- Wfs1: ISO from ClinVar PMID:25741868
- Pth: ISO from CTD PMID:15354979
- Gh1 (growth hormone 1): treatment, ISO PMID:11895216
- Wdr19: ISO from ClinVar PMID:23683095
- Abcd4: ISO from ClinVar PMID:25741868
- Csf3: ISO from CTD PMID:12085204
- Pmm2 (phosphomannomutase 2): ISO from ClinVar PMID:10386614
- Itga3 (integrin subunit alpha 3): ISO from ClinVar PMID:25741868
- Rpl11 (ribosomal protein L11): ISO from ClinVar PMID:32581362
- Ugp2: ISO from ClinVar PMID:25741868
- Tnfrsf13b: ISO from ClinVar PMID:16007086

Genes annotated directly: ISO from ClinVar (10):
Amn, Arid1b, Camk2b, Clpb, Gch1, Gdi1, Ints1, Las1l, Magel2, Pcnt

Disease: anemia
A hematopoietic system disease that is characterized by a decrease in the normal number of red blood cells.
Identifier: DOID:2355
Synonyms: anaemia; anemias
Parent terms: is a hematopoietic system disease
Child terms with annotated genes: autosomal dominant tubulointerstitial kidney disease 4 (1); congenital myelofibrosis with anemia, neutropenia, developmental delay, and ocular abnormalities (1); X-linked dyserythropoietic anemia (1); neonatal anemia (3); microcytic anemia (187); hypochromic anemia (48); pancytopenia (43); folic acid deficiency anemia (3); macrocytic anemia (26); normocytic anemia (389); pyridoxine deficiency anemia (1); Refractory Anemia (32); Drug-induced Anemia (3); Thrombocytopenia, Anemia, and Myelofibrosis (1); Atelis syndrome 1 (1); Malarial Anemia (3)
